TSPOAP1 (Homo sapiens): relations recorded in MSigDB transcription factor motif sets

TSPOAP1 has its expression controlled by PAX4; SMAD1; STAT6; TFCP2.